Organism: Mus musculus
Source: Alliance of Genome Resources curated wild-type expression (part 2 of 6)
Aspect: anatomical structure
Further genes annotated only to more specific terms: 326

Genes expressed here, continued:
- Cd5l: (TS23, RNA in situ) PMID:16602821
- Cd72: (TS28, RNA in situ) PMID:14534257
- Cd81: (TS22, RNA in situ) PMID:14681479
- Cd86: (TS23, RNA in situ) PMID:16602821
- Cdc14a: (TS22, RNA in situ) PMID:14681479
- Cdc42: (TS23, RNA in situ) PMID:21267068
- Cdc42ep1: (TS23, RNA in situ) PMID:16602821
- Cdc42ep4: (TS23, RNA in situ) PMID:16602821
- Cdc45: (TS23, RNA in situ) PMID:16602821
- Cdc6: (TS23, RNA in situ) PMID:16602821
- Cdc73: (TS23, RNA in situ) PMID:16602821
- Cdca5: (TS22, RNA in situ) PMID:14681479
- Cdca7: (TS22, RNA in situ) PMID:14681479
- Cdh1: (TS23, RNA in situ) PMID:16602821
- Cdh10: (TS22, RNA in situ) PMID:14681479
- Cdh11: (TS23, RNA in situ) PMID:16602821; (TS22, RNA in situ) PMID:14681479
- Cdh13: (TS22, RNA in situ) PMID:14681479; (TS22, RNA in situ) PMID:17953485
- Cdh15: (TS23, RNA in situ) PMID:16602821
- Cdh2: (TS22, RNA in situ) PMID:14681479; (TS22, immunohistochemistry) PMID:21947081
- Cdh20: (TS23, RNA in situ) PMID:16602821
- Cdh22: (TS23, RNA in situ) PMID:16602821
- Cdh4: (TS22, RNA in situ) PMID:14681479; (TS23, RNA in situ) PMID:16602821
- Cdh5: (TS22, RNA in situ) PMID:14681479; (TS23, RNA in situ) PMID:16602821
- Cdh6: (TS26, RNA in situ) PMID:12196586; (TS23, RNA in situ) PMID:16602821; 1 more
- Cdh8: (TS23, RNA in situ) PMID:16602821; (TS28, RNA in situ) PMID:12966220; 10 more
- Cdk1: (TS22, RNA in situ) PMID:14681479
- Cdk11b: (TS22, RNA in situ) PMID:14681479
- Cdk14: (TS22, RNA in situ) PMID:14681479
- Cdk17: (TS23, RNA in situ) PMID:16602821
- Cdk2: (TS22, RNA in situ) PMID:14681479
- Cdk4: (TS22, RNA in situ) PMID:14681479; (TS23, RNA in situ) PMID:16602821
- Cdk5: (TS22, RNA in situ) PMID:14681479; (TS23, RNA in situ) PMID:16602821
- Cdk5r1: (TS22, RNA in situ) PMID:14681479; (TS23, RNA in situ) PMID:16602821
- Cdk5rap2: (TS23, RNA in situ) PMID:16602821
- Cdk6: (TS23, RNA in situ) PMID:16602821
- Cdkn1a: (TS22, RNA in situ) PMID:14681479; (TS23, RNA in situ) PMID:16602821
- Cdkn1b: (TS23, RNA in situ) PMID:16602821; (TS23, immunohistochemistry) PMID:11517258
- Cdkn1c (cyclin dependent kinase inhibitor 1C): (TS23, RNA in situ) PMID:16602821; (TS22, RNA in situ) PMID:14681479
- Cdkn2a (cyclin dependent kinase inhibitor 2A): (TS22, immunohistochemistry) PMID:35159350; (TS26, immunohistochemistry) PMID:35159350; 3 more
- Cdkn2b: (TS23, RNA in situ) PMID:16602821
- Cdkn2c (cyclin dependent kinase inhibitor 2C): (TS22, RNA in situ) PMID:14681479; (TS23, RNA in situ) PMID:16602821
- Cdkn2d: (TS23, RNA in situ) PMID:16602821
- Cdo1: (TS22, RNA in situ) PMID:14681479
- Cdon: (TS23, RNA in situ) PMID:16602821; (TS23, RNA in situ) PMID:25191221
- Cdr2: (TS23, RNA in situ) PMID:16602821
- Cds2 (CDP-diacylglycerol synthase 2): (TS23, RNA in situ) PMID:16602821
- Ceacam1: (TS23, RNA in situ) PMID:16602821
- Ceacam14: (TS23, RNA in situ) PMID:16602821
- Celf2: (TS23, RNA in situ) PMID:16602821
- Celsr1: (TS23, RNA in situ) PMID:25191221
- Celsr3: (TS28, RNA in situ) PMID:16487141; (TS23, RNA in situ) PMID:16602821
- Cemip: (TS23, RNA in situ) PMID:16602821
- Cemip2: (TS22, RNA in situ) PMID:17953485; (TS22, RNA in situ) PMID:14681479
- Cenpf: (TS22, RNA in situ) PMID:14681479
- Cep120: (TS23, RNA in situ) PMID:16602821
- Cer1 (cerberus 1, DAN family BMP antagonist): (TS22, RNA in situ) PMID:17953485; (TS22, RNA in situ) PMID:14681479
- Cerk (ceramide kinase): (TS22, RNA in situ) PMID:14681479
- Ces2g: (TS22, RNA in situ) PMID:14681479
- Cfap410 (cilia and flagella associated protein 410): (TS22, RNA in situ) PMID:14681479
- Cfdp1: (TS23, RNA in situ) PMID:16602821
- Cfh: (TS23, RNA in situ) PMID:16602821
- Cflar: (TS23, RNA in situ) PMID:16602821
- Chaf1b: (TS22, RNA in situ) PMID:14681479
- Chat: (TS28, immunohistochemistry) PMID:11588182; (TS23, RNA in situ) PMID:16602821
- Chchd3: (TS26, RT-PCR) PMID:30995482; (TS23, RNA in situ) PMID:16602821
- Chd2: (TS28, RNA in situ) PMID:30277262; (TS22, RNA in situ) PMID:30277262; 3 more
- Chd7: (TS27, RNA in situ) PMID:30277262; (TS23, RNA in situ) PMID:16602821; 4 more
- Chd8: (TS22, RNA in situ) PMID:30277262; (TS27, immunohistochemistry) PMID:30574290; 5 more
- Chdh: (TS22, RNA in situ) PMID:14681479
- Chgb: (TS24, RT-PCR) PMID:30995482; (TS23, RNA in situ) PMID:16602821; 1 more
- Chic1: (TS23, RNA in situ) PMID:16602821
- Chkb: (TS22, RNA in situ) PMID:14681479
- Chl1 (cell adhesion molecule L1-like): (TS23, RNA in situ) PMID:16602821
- Chmp2b: (TS28, immunohistochemistry) PMID:25698751
- Chn1: (TS23, RNA in situ) PMID:16602821
- Chn2: (TS23, RNA in situ) PMID:16602821
- Chpt1: (TS26, RT-PCR) PMID:30995482
- Chrd: (TS22, RNA in situ) PMID:14681479; (TS23, RNA in situ) PMID:16602821
- Chrm1: (TS23, RNA in situ) PMID:16602821
- Chrm2: (TS23, RNA in situ) PMID:16602821
- Chrm3: (TS22, RNA in situ) PMID:14681479; (TS23, RNA in situ) PMID:16602821
- Chrm4: (TS22, RNA in situ) PMID:14681479; (TS23, RNA in situ) PMID:16602821
- Chrm5: (TS23, RNA in situ) PMID:16602821
- Chrna3: (TS23, RNA in situ) PMID:16602821
- Chrna4: (TS22, RNA in situ) PMID:17953485; (TS22, RNA in situ) PMID:14681479
- Chrna6: (TS23, RNA in situ) PMID:16602821
- Chrna7: (TS23, RNA in situ) PMID:16602821
- Chrnb2: (TS23, RNA in situ) PMID:16602821; (TS22, RNA in situ) PMID:14681479
- Chrnb3: (TS23, RNA in situ) PMID:16602821
- Chrnb4: (TS23, RNA in situ) PMID:16602821
- Chst1: (TS22, RNA in situ) PMID:14681479
- Chst15: (TS22, RNA in situ) PMID:14681479
- Chst2 (carbohydrate sulfotransferase 2): (TS22, RNA in situ) PMID:14681479
- Chst8: (TS22, RNA in situ) PMID:33760820
- Chsy1: (TS22, RNA in situ) PMID:14681479
- Ciita: (TS23, RNA in situ) PMID:16602821
- Cimip2c (ciliary microtubule inner protein 2C): (TS23, RNA in situ) PMID:16602821
- Cisd2: (TS23, RNA in situ) PMID:16602821
- Cit (citron): (TS23, RNA in situ) PMID:16602821
- Cited1 (Cbp/p300-interacting transactivator with Glu/Asp-rich carboxy-terminal domain 1): (TS28, RNA in situ) PMID:17047318
- Cited2: (TS22, RNA in situ) PMID:14681479
- Ckap5: (TS26, RT-PCR) PMID:30995482
- Ckb: (TS22, RNA in situ) PMID:14681479; (TS23, RNA in situ) PMID:16602821
- Ckm: (TS22, RNA in situ) PMID:14681479
- Ckmt1: (TS23, RNA in situ) PMID:16602821
- Clasp1: (TS26, RT-PCR) PMID:30995482
- Clasp2: (TS26, RT-PCR) PMID:30995482
- Clcn1: (TS23, RNA in situ) PMID:16602821
- Clcn2: (TS23, RNA in situ) PMID:16602821
- Cldn1: (TS23, RNA in situ) PMID:16602821
- Cldn5: (TS23, RNA in situ) PMID:16602821
- Cln3: (TS23, RNA in situ) PMID:16602821
- Cln5: (TS23, RNA in situ) PMID:16602821
- Cln6 (ceroid-lipofuscinosis, neuronal 6): (TS23, RNA in situ) PMID:16602821
- Cln8: (TS23, RNA in situ) PMID:16602821
- Clstn1: (TS26, RNA in situ) PMID:11161476; (TS23, RNA in situ) PMID:16602821
- Clu: (TS24, RNA in situ) PMID:18620027; (TS23, RNA in situ) PMID:16602821; 1 more
- Clybl: (TS22, RNA in situ) PMID:14681479
- Cmas: (TS22, RNA in situ) PMID:14681479
- Cmklr1: (TS23, RNA in situ) PMID:16602821
- Cmpk1: (TS22, RNA in situ) PMID:14681479
- Cmtm5: (TS23, RNA in situ) PMID:16602821
- Cnih1: (TS22, RNA in situ) PMID:14681479
- Cnih2: (TS22, RNA in situ) PMID:14681479
- Cnih3 (cornichon family AMPA receptor auxiliary protein 3): (TS22, RNA in situ) PMID:14681479
- Cnmd: (TS23, RNA in situ) PMID:16602821
- Cnn2: (TS23, RNA in situ) PMID:16602821
- Cnnm2: (TS23, RNA in situ) PMID:16602821
- Cnot1: (TS23, RNA in situ) PMID:16602821; (TS22, RNA in situ) PMID:14681479
- Cnot6: (TS22, RNA in situ) PMID:14681479
- Cnr1: (TS23, RNA in situ) PMID:16602821; (TS22, RNA in situ) PMID:14681479
- Cnr2: (TS23, RNA in situ) PMID:16602821
- Cntf: (TS22, RNA in situ) PMID:14681479; (TS22, RNA in situ) PMID:17953485
- Cntfr: (TS23, RNA in situ) PMID:16602821
- Cntn1: (TS22, RNA in situ) PMID:14681479
- Cntn2: (TS24, immunohistochemistry) PMID:15188439; (TS21, immunohistochemistry) PMID:21435555
- Cntn4: (TS23, RNA in situ) PMID:16602821
- Col18a1: (TS22, RNA in situ) PMID:14681479
- Col20a1: (TS23, RNA in situ) PMID:16602821
- Col4a1: (TS22, immunohistochemistry) PMID:29380551; (TS22, RNA in situ) PMID:14681479
- Col6a1: (TS22, RNA in situ) PMID:14681479
- Col9a2: (TS23, RNA in situ) PMID:16602821
- Col9a3 (collagen, type IX, alpha 3): (TS23, RNA in situ) PMID:16602821
- Colgalt2: (TS23, RNA in situ) PMID:16602821
- Comt (catechol-O-methyltransferase): (TS23, RNA in situ) PMID:16602821; (TS22, RNA in situ) PMID:14681479
- Copb1: (TS22, RNA in situ) PMID:34321999
- Copg1: (TS22, RNA in situ) PMID:14681479
- Cops2: (TS22, RNA in situ) PMID:14681479
- Cops7b: (TS23, RNA in situ) PMID:16602821
- Coro1c: (TS28, immunohistochemistry) PMID:15813925; (TS27, immunohistochemistry) PMID:15813925
- Cort: (TS23, RNA in situ) PMID:16602821
- Cox10: (TS22, RNA in situ) PMID:14681479
- Cox4i2: (TS22, RNA in situ) PMID:14681479
- Cox5a: (TS22, RNA in situ) PMID:14681479
- Cox5b: (TS22, RNA in situ) PMID:14681479
- Cox5b-ps: (TS22, RNA in situ) PMID:14681479
- Cox6b1: (TS22, RNA in situ) PMID:14681479
- Cox6b2: (TS22, RNA in situ) PMID:14681479
- Cox6c: (TS22, RNA in situ) PMID:14681479
- Cox7a2l: (TS22, RNA in situ) PMID:14681479
- Cox7c: (TS22, RNA in situ) PMID:14681479
- Coxfa4 (cytochrome c oxidase associated subunit FA4): (TS22, RNA in situ) PMID:14681479
- Coxfa4l2: (TS22, RNA in situ) PMID:14681479
- Cp: (TS23, RNA in situ) PMID:16602821
- Cpd: (TS22, RNA in situ) PMID:14681479
- Cpe: (TS23, RNA in situ) PMID:16602821; (TS22, immunohistochemistry) PMID:27709799; 5 more
- Cpeb3: (TS26, RT-PCR) PMID:30995482
- Cplx1 (complexin 1): (TS23, RNA in situ) PMID:16602821
- Cpsf4l: (TS23, RNA in situ) PMID:16602821
- Cpt1a: (TS22, RNA in situ) PMID:14681479
- Cpt1c: (TS22, RNA in situ) PMID:14681479; (TS23, RNA in situ) PMID:16602821
- Cpt2: (TS23, RNA in situ) PMID:16602821; (TS22, RNA in situ) PMID:14681479
- Cpxm1: (TS22, RNA in situ) PMID:14681479
- Cpz: (TS22, RNA in situ) PMID:14681479
- Crabp1: (TS22, RNA in situ) PMID:14681479
- Crat: (TS22, RNA in situ) PMID:14681479
- Crb3 (crumbs family member 3): (TS23, RNA in situ) PMID:16602821
- Crbn: (TS28, western) PMID:20131966; (TS28, RT-PCR) PMID:20131966; 1 more
- Creb3l4: (TS23, RNA in situ) PMID:16602821
- Crebzf (CREB/ATF bZIP transcription factor): (TS23, RNA in situ) PMID:16602821; (TS22, RNA in situ) PMID:14681479
- Crh: (TS23, RNA in situ) PMID:16602821
- Crhr2: (TS23, RNA in situ) PMID:16602821
- Crim1: (TS23, RNA in situ) PMID:16602821
- Crk: (TS23, RNA in situ) PMID:16602821
- Crkl: (TS23, RNA in situ) PMID:16602821
- Crls1: (TS22, RNA in situ) PMID:14681479
- Crtc2: (TS28, RT-PCR) PMID:39532536; (TS20, RT-PCR) PMID:39532536; 4 more
- Crxos (cone-rod homeobox, opposite strand): (TS23, RNA in situ) PMID:16602821
- Cry2: (TS22, RNA in situ) PMID:14681479
- Cryab (crystallin, alpha B): (TS23, RNA in situ) PMID:16602821
- Crygb: (TS23, RNA in situ) PMID:16602821
- Cryge: (TS23, RNA in situ) PMID:16602821
- Cryzl1: (TS22, RNA in situ) PMID:14681479
- Cs: (TS22, RNA in situ) PMID:17626619; (TS22, RNA in situ) PMID:14681479
- Csf1r: (TS23, RNA in situ) PMID:16602821
- Csgalnact1: (TS22, RNA in situ) PMID:14681479
- Csl (citrate synthase like): (TS22, RNA in situ) PMID:17626619; (TS22, RNA in situ) PMID:14681479
- Csmd3: (TS28, RNA in situ) PMID:21862448
- Csn3: (TS23, RNA in situ) PMID:16602821
- Csnk1a1: (TS23, RNA in situ) PMID:21267068
- Csnk1d: (TS23, RNA in situ) PMID:16602821; (TS23, RNA in situ) PMID:21267068
- Csnk1e: (TS23, RNA in situ) PMID:16602821; (TS23, RNA in situ) PMID:21267068; 1 more
- Csnk1g1: (TS23, RNA in situ) PMID:16602821
- Csnk1g3: (TS23, RNA in situ) PMID:16602821; (TS26, RT-PCR) PMID:30995482
- Csnk2a1: (TS23, RNA in situ) PMID:16602821; (TS23, RNA in situ) PMID:21267068; 1 more
- Csnk2a2 (casein kinase 2, alpha prime polypeptide): (TS22, RNA in situ) PMID:14681479; (TS23, RNA in situ) PMID:21267068
- Csnk2b: (TS23, RNA in situ) PMID:21267068
- Cspg4: (TS26, immunohistochemistry) PMID:16682644
- Cspg5: (TS23, RNA in situ) PMID:16602821
- Csrp1: (TS22, RNA in situ) PMID:14681479
- Csrp2: (TS23, RNA in situ) PMID:11748300
- Cst3: (TS23, RNA in situ) PMID:16602821
- Cstb: (TS22, RNA in situ) PMID:14681479
- Cth: (TS22, RNA in situ) PMID:14681479
- Ctnna1: (TS22, RNA in situ) PMID:14681479
- Ctnna2: (TS22, RNA in situ) PMID:14681479
- Ctnnb1: (TS23, RNA in situ) PMID:21267068; (TS23, immunohistochemistry) PMID:33323119; 4 more
- Ctnnbip1: (TS23, RNA in situ) PMID:21267068
- Ctnnd1: (TS23, RNA in situ) PMID:16602821
- Ctps1: (TS22, RNA in situ) PMID:14681479
- Ctps2: (TS22, RNA in situ) PMID:14681479
- Ctsc: (TS23, RNA in situ) PMID:16602821
- Ctsd: (TS23, RNA in situ) PMID:16602821
- Ctsk (cathepsin K): (TS23, RNA in situ) PMID:16602821
- Ctsl: (TS23, RNA in situ) PMID:16602821
- Cul5: (TS26, knock-in reporter) PMID:30269386; (TS24, knock-in reporter) PMID:30269386; 1 more
- Cux1: (TS25, immunohistochemistry) PMID:28414797; (TS28, immunohistochemistry) PMID:41746809; 17 more
- Cux2: (TS28, RNA in situ) PMID:15452856; (TS26, RNA in situ) PMID:22923088
- Cx3cl1: (TS23, RNA in situ) PMID:16602821
- Cxcl1: (TS23, RNA in situ) PMID:16602821
- Cxcl12: (TS23, RNA in situ) PMID:16602821; (TS22, RNA in situ) PMID:14681479
- Cxcl13: (TS23, RNA in situ) PMID:16602821
- Cxcl15 (C-X-C motif chemokine ligand 15): (TS23, RNA in situ) PMID:16602821
- Cxcl5: (TS23, RNA in situ) PMID:16602821
- Cxcl9: (TS23, RNA in situ) PMID:16602821
- Cxcr4: (TS24, immunohistochemistry) PMID:21220100; (TS23, RNA in situ) PMID:16602821
- Cxcr5: (TS23, RNA in situ) PMID:16602821
- Cxcr6: (TS23, RNA in situ) PMID:16602821
- Cxxc1: (TS23, RNA in situ) PMID:16602821
- Cxxc4 (CXXC finger 4): (TS23, RNA in situ) PMID:21267068
- Cybrd1: (TS23, RNA in situ) PMID:16602821
- Cyc1: (TS22, RNA in situ) PMID:14681479
- Cyfip2: (TS23, RNA in situ) PMID:16602821
- Cyp11a1: (TS26, immunohistochemistry) PMID:14576192
- Cyp17a1: (TS26, immunohistochemistry) PMID:7588260
- Cyp19a1: (TS23, RNA in situ) PMID:16602821
- Cyp27a1: (TS23, RNA in situ) PMID:16602821
- Cyp39a1 (cytochrome P450, family 39, subfamily a, polypeptide 1): (TS22, RNA in situ) PMID:14681479
- Cyp4f13: (TS22, RNA in situ) PMID:14681479
- Cyp4f14 (cytochrome P450, family 4, subfamily f, polypeptide 14): (TS22, RNA in situ) PMID:14681479
- Cyp4v3: (TS23, RNA in situ) PMID:16602821
- Cyp51: (TS22, RNA in situ) PMID:14681479
- Cyp7b1 (cytochrome P450, family 7, subfamily b, polypeptide 1): (TS22, RNA in situ) PMID:14681479
- Cysltr1: (TS23, RNA in situ) PMID:16602821
- Cyth3: (TS24, RNA in situ) PMID:15142957
- D16Ertd472e: (TS22, RNA in situ) PMID:14681479
- D630045J12Rik: (TS23, RNA in situ) PMID:16602821
- Daam1: (TS23, RNA in situ) PMID:21267068
- Daam2: (TS23, RNA in situ) PMID:21267068
- Dab1: (TS22, immunohistochemistry) PMID:12586425; (TS27, immunohistochemistry) PMID:11859196; 5 more
- Dab2: (TS23, RNA in situ) PMID:16602821
- Dab2ip: (TS24, western) PMID:23056358; (TS22, western) PMID:23056358; 3 more
- Dact1: (TS23, RNA in situ) PMID:21267068
- Dap3: (TS23, RNA in situ) PMID:16602821
- Dapk1: (TS23, RNA in situ) PMID:16602821
- Dars1: (TS22, RNA in situ) PMID:14681479
- Dars2 (aspartyl-tRNA synthetase 2 (mitochondrial)): (TS22, RNA in situ) PMID:14681479
- Dazap1: (TS22, RNA in situ) PMID:14681479
- Dbi: (TS23, RNA in situ) PMID:25191221
- Dbnl: (TS23, RNA in situ) PMID:16602821
- Dbt: (TS22, RNA in situ) PMID:14681479
- Dcc: (TS23, RNA in situ) PMID:16602821
- Dcdc2b: (TS22, RNA in situ) PMID:16869982
- Dck: (TS22, RNA in situ) PMID:14681479
- Dclk1: (TS22, RNA in situ) PMID:16869982; (TS23, RNA in situ) PMID:16602821
- Dclk2: (TS22, RNA in situ) PMID:14681479; (TS22, RNA in situ) PMID:16869982
- Dct: (TS22, RNA in situ) PMID:14681479
- Dctd: (TS22, RNA in situ) PMID:14681479
- Dcx: (TS22, RNA in situ) PMID:16869982; (TS23, RNA in situ) PMID:16602821; 1 more
- Ddah1: (TS22, RNA in situ) PMID:14681479
- Ddah2: (TS22, RNA in situ) PMID:14681479
- Ddi1: (TS24, RNA in situ) PMID:29788202; (TS22, RNA in situ) PMID:29788202
- Ddost: (TS22, RNA in situ) PMID:14681479
- Ddr1: (TS23, RNA in situ) PMID:16602821
- Ddr2: (TS23, RNA in situ) PMID:16602821
- Ddx17 (DEAD box helicase 17): (TS23, RNA in situ) PMID:16602821
- Ddx3x: (TS22, RNA in situ) PMID:14681479
- Ddx5: (TS22, RNA in situ) PMID:14681479
- Deaf1: (TS27, RNA in situ) PMID:41195579; (TS28, RNA in situ) PMID:41195579
- Dedd: (TS23, RNA in situ) PMID:16602821
- Defb11: (TS23, RNA in situ) PMID:16602821
- Degs1 (delta 4-desaturase, sphingolipid 1): (TS22, RNA in situ) PMID:14681479
- Dgcr2: (TS23, RNA in situ) PMID:16602821
- Dgcr6: (TS23, RNA in situ) PMID:16602821
- Dgcr8: (TS23, RNA in situ) PMID:16602821
- Dgkb: (TS23, RNA in situ) PMID:16602821
- Dgkd: (TS28, RNA in situ) PMID:17357084
- Dgkg (diacylglycerol kinase, gamma): (TS22, RNA in situ) PMID:14681479; (TS23, RNA in situ) PMID:16602821
- Dgkq: (TS23, RNA in situ) PMID:16602821; (TS25, immunohistochemistry) PMID:24079595; 3 more
- Dgkz: (TS22, RNA in situ) PMID:14681479
- Dguok: (TS23, RNA in situ) PMID:16602821
- Dhcr24: (TS23, RNA in situ) PMID:16602821; (TS22, RNA in situ) PMID:14681479
- Dhfr: (TS22, RNA in situ) PMID:14681479
- Dhh: (TS23, RNA in situ) PMID:16602821
- Dhrs3: (TS23, RNA in situ) PMID:16602821
- Dhx57: (TS23, RNA in situ) PMID:16602821
- Dhx58: (TS23, RNA in situ) PMID:16602821
- Dio3: (TS28, northern) PMID:25232934
- Dip2a: (TS22, RNA in situ) PMID:14681479
- Dip2b: (TS23, RNA in situ) PMID:16602821
- Diras1: (TS23, RNA in situ) PMID:16602821
- Disc1: (TS25, immunohistochemistry) PMID:15381924; (TS22, immunohistochemistry) PMID:15381924
- Dkk1: (TS22, RNA in situ) PMID:14681479; (TS23, RNA in situ) PMID:21267068
- Dkk4: (TS23, RNA in situ) PMID:21267068; (TS22, RNA in situ) PMID:14681479
- Dld: (TS22, RNA in situ) PMID:17626619; (TS22, RNA in situ) PMID:14681479
- Dlg1: (TS22, immunohistochemistry) PMID:35585091; (TS23, RNA in situ) PMID:16602821
- Dlg2: (TS23, RNA in situ) PMID:16602821
- Dlg3: (TS23, RNA in situ) PMID:16602821
- Dlg4: (TS28, western) PMID:23897647; (TS23, RNA in situ) PMID:16602821
- Dlgap4: (TS22, immunohistochemistry) PMID:35585091
- Dlk1: (TS22, RNA in situ) PMID:14681479
- Dlk2: (TS24, immunohistochemistry) PMID:30888503; (TS24, RNA in situ) PMID:30888503
- Dll1 (delta like canonical Notch ligand 1): (TS23, RNA in situ) PMID:16602821; (TS22, RNA in situ) PMID:14681479
- Dlst: (TS22, RNA in situ) PMID:17626619; (TS22, RNA in situ) PMID:14681479
- Dlx1: (TS26, immunohistochemistry) PMID:17259176; (TS22, RNA in situ) PMID:14681479; 2 more
- Dlx2: (TS21, immunohistochemistry) PMID:14769946; (TS21, immunohistochemistry) PMID:11152634; 5 more
- Dlx3: (TS22, RNA in situ) PMID:14681479; (TS23, RNA in situ) PMID:16602821
- Dlx5: (TS22, RNA in situ) PMID:14681479; (TS23, RNA in situ) PMID:16602821
- Dlx6: (TS23, RNA in situ) PMID:16602821
- Dmbt1: (TS23, RNA in situ) PMID:16602821
- Dmbx1: (TS23, RNA in situ) PMID:16602821
- Dmrt2 (doublesex and mab-3 related transcription factor 2): (TS28, RNA in situ) PMID:41630050; (TS26, RNA in situ) PMID:41165867; 1 more
- Dmrt3 (doublesex and mab-3 related transcription factor 3): (TS20, RNA in situ) PMID:41630050
- Dmrta1: (TS20, RNA in situ) PMID:41630050
- Dmrta2: (TS20, RNA in situ) PMID:41630050; (TS22, RNA in situ) PMID:14681479
- Dmtf1: (TS23, RNA in situ) PMID:16602821
- Dmtn: (TS23, RNA in situ) PMID:16602821
- Dmwd: (TS27, RNA in situ) PMID:7633444
- Dnajb1 (DnaJ heat shock protein family (Hsp40) member B1): (TS23, RNA in situ) PMID:16602821
- Dnajb9: (TS22, RNA in situ) PMID:14681479
- Dnajc16: (TS22, RNA in situ) PMID:14681479
- Dnal4: (TS23, RNA in situ) PMID:16602821
- Dnm2: (TS23, RNA in situ) PMID:16602821
- Dnm3: (TS22, RNA in situ) PMID:33760820; (TS26, RT-PCR) PMID:30995482
- Dnmt1: (TS23, RNA in situ) PMID:16602821; (TS22, RNA in situ) PMID:14681479
- Dnmt3a: (TS23, RNA in situ) PMID:16602821
- Dnmt3b: (TS22, RNA in situ) PMID:14681479
- Dnmt3l (DNA methyltransferase 3-like): (TS22, RNA in situ) PMID:14681479
- Doc2g: (TS23, RNA in situ) PMID:16602821
- Dock10: (TS23, RNA in situ) PMID:16602821
- Dock2: (TS23, RNA in situ) PMID:16602821
- Dock3: (TS23, RNA in situ) PMID:16602821
- Dock7: (TS23, RNA in situ) PMID:16602821
- Dock9: (TS26, RT-PCR) PMID:30995482
- Dok1: (TS23, RNA in situ) PMID:16602821
- Dok4: (TS23, RNA in situ) PMID:16602821
- Dok5: (TS23, RNA in situ) PMID:16602821
- Donson (downstream neighbor of SON): (TS22, RNA in situ) PMID:28630177
- Dop1a: (TS26, RT-PCR) PMID:30995482
- Dpf1: (TS22, RNA in situ) PMID:14681479; (TS23, RNA in situ) PMID:16602821
- Dpf2: (TS23, RNA in situ) PMID:16602821; (TS22, RNA in situ) PMID:14681479
- Dpf3: (TS23, RNA in situ) PMID:16602821
- Dpm1: (TS22, RNA in situ) PMID:14681479
- Dppa1: (TS23, RNA in situ) PMID:16602821
- Dppa3: (TS23, RNA in situ) PMID:16602821
- Dpy30: (TS22, immunohistochemistry) PMID:35563756
- Dpyd: (TS22, RNA in situ) PMID:14681479
- Dpysl2: (TS22, RNA in situ) PMID:14681479; (TS23, RNA in situ) PMID:16602821
- Dpysl3: (TS22, RNA in situ) PMID:14681479
- Dpysl4: (TS22, RNA in situ) PMID:14681479
- Dpysl5: (TS21, RNA in situ) PMID:28864883; (TS23, RNA in situ) PMID:28864883
- Draxin: (TS28, knock-in reporter) PMID:20621059
- Drd1: (TS23, RNA in situ) PMID:16602821; (TS22, RNA in situ) PMID:14681479
- Drd2: (TS23, RNA in situ) PMID:16602821
- Drd3 (dopamine receptor D3): (TS23, RNA in situ) PMID:16602821
- Drd4: (TS23, RNA in situ) PMID:16602821
- Drd5: (TS23, RNA in situ) PMID:16602821
- Drg1: (TS22, RNA in situ) PMID:14681479
- Drosha: (TS23, RNA in situ) PMID:16602821
- Dtd1: (TS22, RNA in situ) PMID:14681479
- Dtna: (TS23, RNA in situ) PMID:16602821; (TS26, RT-PCR) PMID:30995482
- Dtnbp1: (TS23, RNA in situ) PMID:16602821
- Dtx1: (TS22, RNA in situ) PMID:14681479; (TS22, RNA in situ) PMID:17953485
- Dtx4: (TS23, RNA in situ) PMID:16602821
- Dtymk: (TS22, RNA in situ) PMID:14681479
- Dusp1 (dual specificity phosphatase 1): (TS23, RNA in situ) PMID:16602821; (TS22, RNA in situ) PMID:14681479
- Dusp10: (TS22, RNA in situ) PMID:14681479
- Dusp11: (TS23, RNA in situ) PMID:16602821
- Dusp12 (dual specificity phosphatase 12): (TS23, RNA in situ) PMID:16602821
- Dusp14: (TS23, RNA in situ) PMID:16602821; (TS22, RNA in situ) PMID:14681479
- Dusp16: (TS22, RNA in situ) PMID:14681479; (TS23, RNA in situ) PMID:16602821
- Dusp18 (dual specificity phosphatase 18): (TS23, RNA in situ) PMID:16602821
- Dusp2: (TS23, RNA in situ) PMID:16602821
- Dusp3: (TS23, RNA in situ) PMID:16602821
- Dusp6 (dual specificity phosphatase 6): (TS23, RNA in situ) PMID:16602821
- Dusp7: (TS22, RNA in situ) PMID:14681479
- Dusp8: (TS23, RNA in situ) PMID:16602821
- Dusp9: (TS22, RNA in situ) PMID:14681479
- Dut: (TS23, RNA in situ) PMID:16602821
- Dvl1: (TS23, RNA in situ) PMID:21267068; (TS23, RNA in situ) PMID:16602821
- Dvl2: (TS23, RNA in situ) PMID:16602821
- Dvl3: (TS23, RNA in situ) PMID:21267068
- Dync1i2: (TS26, RT-PCR) PMID:30995482
- Dynll1: (TS23, RNA in situ) PMID:16602821
- Dynlrb1: (TS23, RNA in situ) PMID:16602821
- Dyrk1a: (TS23, RNA in situ) PMID:16602821; (TS21, western) PMID:24352425
- E2f3: (TS22, RNA in situ) PMID:14681479
- E2f4: (TS23, RNA in situ) PMID:16602821; (TS22, RNA in situ) PMID:14681479
- E2f5 (E2F transcription factor 5): (TS25, immunohistochemistry) PMID:16172982; (TS23, RNA in situ) PMID:25191221
- E2f6: (TS22, RNA in situ) PMID:14681479
- E2f8: (TS23, RNA in situ) PMID:16602821
- E4f1: (TS22, RNA in situ) PMID:14681479
- Ebag9: (TS23, RNA in situ) PMID:16602821
- Ebf2: (TS23, RNA in situ) PMID:16602821
- Ecel1: (TS23, RNA in situ) PMID:16602821
- Echdc2: (TS22, RNA in situ) PMID:14681479
- Echs1: (TS22, RNA in situ) PMID:14681479
- Eci2: (TS22, RNA in situ) PMID:14681479
- Edf1: (TS23, RNA in situ) PMID:16602821
- Ednrb: (TS23, RNA in situ) PMID:16602821
- Eed (embryonic ectoderm development): (TS23, RNA in situ) PMID:16602821
- Eef1a1: (TS23, RNA in situ) PMID:16602821
- Eef1a2: (TS23, RNA in situ) PMID:16602821
- Eef1b2: (TS23, RNA in situ) PMID:16602821
- Eef1e1: (TS23, RNA in situ) PMID:16602821
- Eef2: (TS22, RNA in situ) PMID:34321999
- Efhc1: (TS28, immunohistochemistry) PMID:20015616
- Efna1: (TS23, RNA in situ) PMID:16602821; (TS22, RNA in situ) PMID:14681479
- Efna2: (TS23, RNA in situ) PMID:16602821; (TS22, RNA in situ) PMID:14681479
- Efna3: (TS23, RNA in situ) PMID:16602821; (TS22, RNA in situ) PMID:14681479
- Efna4: (TS23, RNA in situ) PMID:16602821
- Efna5: (TS22, RNA in situ) PMID:14681479; (TS22, immunohistochemistry) PMID:19576892; 8 more
- Efnb1: (TS22, immunohistochemistry) PMID:8947026; (TS23, RNA in situ) PMID:16602821; 1 more
- Efnb2: (TS23, RNA in situ) PMID:16602821; (TS24, RNA in situ) PMID:32404061; 3 more
- Efnb3: (TS22, RNA in situ) PMID:17953485; (TS22, RNA in situ) PMID:14681479; 1 more
- Egfr: (TS23, RNA in situ) PMID:16602821
- Egr1: (TS23, RNA in situ) PMID:16602821
- Ehf: (TS23, RNA in situ) PMID:16602821
- Ehhadh: (TS22, RNA in situ) PMID:14681479; (TS23, RNA in situ) PMID:16602821
- Ehmt2: (TS22, RNA in situ) PMID:14681479
- Eif2b1: (TS23, RNA in situ) PMID:16602821
- Eif2b3: (TS23, RNA in situ) PMID:16602821
- Eif2b4: (TS23, RNA in situ) PMID:16602821
- Eif2b5: (TS23, RNA in situ) PMID:16602821
- Eif3a: (TS23, RNA in situ) PMID:16602821
- Eif3c: (TS23, RNA in situ) PMID:16602821
- Eif3h: (TS23, RNA in situ) PMID:16602821
- Eif4a3: (TS20, RT-PCR) PMID:27618312
- Eif4e3: (TS23, RNA in situ) PMID:16602821
- Eif4ebp1: (TS27, immunohistochemistry) PMID:36482253; (TS22, western) PMID:36482253; 6 more
- Elavl1: (TS23, RNA in situ) PMID:16602821
- Elavl2: (TS23, RNA in situ) PMID:16602821
- Elavl3: (TS23, RNA in situ) PMID:16602821
- Elavl4: (TS23, RNA in situ) PMID:16602821
- Eldr: (TS28, knock-in reporter) PMID:26034286
- Elf2: (TS23, RNA in situ) PMID:16602821; (TS22, RNA in situ) PMID:14681479
- Elf3: (TS23, RNA in situ) PMID:16602821
- Elk1: (TS22, RNA in situ) PMID:14681479
- Elk3: (TS22, RNA in situ) PMID:14681479
- Elk4: (TS23, RNA in situ) PMID:16602821
- Elmo1: (TS23, RNA in situ) PMID:16602821; (TS28, RNA in situ) PMID:31521773; 1 more
- Elmo2: (TS28, RNA in situ) PMID:31521773; (TS25, RNA in situ) PMID:31521773; 1 more
- Elmo3 (engulfment and cell motility 3): (TS28, RNA in situ) PMID:31521773; (TS23, RNA in situ) PMID:16602821; 1 more
- Elovl2: (TS22, RNA in situ) PMID:14681479
- Elovl5: (TS22, RNA in situ) PMID:14681479
- Elovl6: (TS22, RNA in situ) PMID:14681479
- Eml4: (TS23, RNA in situ) PMID:17196341
- Emx1: (TS22, immunohistochemistry) PMID:26534986; (TS23, immunohistochemistry) PMID:26534986; 2 more
- Emx2: (TS20, RNA in situ) PMID:19036983; (TS23, RNA in situ) PMID:16602821; 2 more
- En1: (TS23, RNA in situ) PMID:16602821
- En2: (TS23, RNA in situ) PMID:16602821
- Enah: (TS23, RNA in situ) PMID:16602821
- Enc1: (TS22, RNA in situ) PMID:14681479; (TS23, RNA in situ) PMID:16602821
- Eno1: (TS23, RNA in situ) PMID:16602821; (TS22, RNA in situ) PMID:14681479; 1 more
- Eno2 (enolase 2, gamma neuronal): (TS23, RNA in situ) PMID:16602821; (TS22, RNA in situ) PMID:14681479; 1 more
- Eno3 (enolase 3, beta muscle): (TS22, RNA in situ) PMID:14681479; (TS22, RNA in situ) PMID:17626619
- Enoph1: (TS22, RNA in situ) PMID:14681479
- Enpp1: (TS23, RNA in situ) PMID:16602821
- Enpp2: (TS22, RNA in situ) PMID:14681479; (TS23, RNA in situ) PMID:16602821
- Enpp5 (ectonucleotide pyrophosphatase/phosphodiesterase 5): (TS23, RNA in situ) PMID:16602821

Structure: neocortex
Identifier: EMAPA:32842
Parent terms: part of cerebral cortex; part of pallium
Child terms with annotated genes: neocortex layer (511); neocortex region (326); prelimbic area (11)
